Balkan Nephropathy
Homo sapiens, Enrichr library DisGeNET

Set type: genes associated with a disease
Resource: https://www.disgenet.org

Genes (15):
ABCB1, ALB, GH1, GSTA1, GSTK1, GSTP1, GTF2IRD1, HLA-DRB1, IL1A, IL1B, IL1RN, RBM45, SLCO6A1, TNF, TP53
